Organism: Gallus gallus
Source: Gene Ontology annotations
Aspect: cellular component
Evidence codes: IBA biological aspect of ancestor; IEA electronic annotation

Genes annotated directly (4):
- GUCY1B4: part of, IBA
- GUCY1A2: part of, IBA; IEA
- GUCY1B3: part of, IBA; IEA
- GUCY1A3: part of, IBA; IEA

GO term: guanylate cyclase complex, soluble
Complex that possesses guanylate cyclase activity and is not bound to a membrane.
Identifier: GO:0008074
Parent terms: is a catalytic complex; part of cytosol
